Organism: Candida albicans SC5314
Source: Candida Genome Database phenotype annotations

Genes whose perturbation gives this phenotype (35):
- HFL1 (DNA polymerase epsilon noncatalytic subunit): reduction of function, heterozygous diploid, classical genetics, N-terminal deletion mutant phenocopies null mutant PMID:39207097; null, homozygous diploid, classical genetics PMID:39207097
- POL32 (DNA polymerase delta subunit): reduction of function, homozygous diploid, classical genetics, 32 J/m2 PMID:36601868; null, homozygous diploid, classical genetics, 32 J/m2 PMID:36601868
- CAC2 (Cac2p): null, homozygous diploid, classical genetics PMID:23417560
- RAD23 (Rad23p): null, homozygous diploid, classical genetics PMID:32075883; overexpression, homozygous diploid, classical genetics PMID:32075883
- DPB4 (DNA polymerase epsilon noncatalytic subunit): null, homozygous diploid, classical genetics PMID:39207097
- UBC13: null, homozygous diploid, classical genetics PMID:34995738
- RAD51 (recombinase): null, heterozygous diploid, classical genetics PMID:20206282; null, homozygous diploid, classical genetics PMID:20206282
- RAD53 (serine/threonine/tyrosine protein kinase): null, homozygous diploid, classical genetics, 120 J/m2 PMID:38921373
- RAD52 (recombinase): repressible, heterozygous diploid, classical genetics PMID:16468988; null, homozygous diploid, classical genetics PMID:17965250; null, homozygous diploid, classical genetics PMID:20206282; 1 more
- RAD32 (DNA-directed DNA polymerase eta): null, homozygous diploid, classical genetics PMID:29907984
- HOG1 (mitogen-activated protein kinase): null, homozygous diploid, classical genetics PMID:12684384
- RAD10 (Rad10p): null, homozygous diploid, classical genetics PMID:18667577
- GLC7 (type 1 serine/threonine-protein phosphatase catalytic subunit): null, heterozygous diploid, classical genetics PMID:22542681
- RAD50 (MRX complex DNA-binding subunit): null, homozygous diploid, classical genetics PMID:17965250
- MAD2 (spindle checkpoint protein): null, homozygous diploid, classical genetics PMID:31817479
- RAD2 (ssDNA endodeoxyribonuclease): null, homozygous diploid, classical genetics, 8 J/m2 PMID:37080389; null, homozygous diploid, classical genetics PMID:18667577
- SGS1 (ATP-dependent DNA helicase): null, homozygous diploid, classical genetics PMID:21511048
- ULP2 (SUMO protease): null, homozygous diploid, classical genetics, solid YPD medium with 0.030 J for 4 seconds PMID:36574460
- HAT1 (histone acetyltransferase catalytic subunit): null, homozygous diploid, classical genetics PMID:23075292
- RAD6 (E2 ubiquitin-conjugating protein): repressible, heterozygous diploid, classical genetics PMID:10712706
- NRI1: null, homozygous diploid, classical genetics, 25 J/m2 PMID:41910180
- PPH3 (phosphoprotein phosphatase PP4 catalytic subunit): null, homozygous diploid, classical genetics PMID:21890819
- MRE11 (MRX complex nuclease subunit): null, homozygous diploid, classical genetics PMID:17965250
- MMS21 (SUMO ligase): null, homozygous diploid, classical genetics PMID:30530734
- HOF1 (formin-binding protein): null, homozygous diploid, classical genetics PMID:31940254
- RAD59 (Rad59p): null, heterozygous diploid, classical genetics PMID:20206282; null, homozygous diploid, classical genetics PMID:20206282
- SHP1 (protein phosphatase regulator): null, homozygous diploid, classical genetics PMID:22542681
- PSY2 (Psy2p): null, homozygous diploid, classical genetics PMID:21890819
- RAD18 (E3 ubiquitin-protein ligase): null, homozygous diploid, classical genetics, 120 J/m2 PMID:39573927
- REV1: null, homozygous diploid, classical genetics, 16 j/m2 PMID:40671667
- MMS2: null, homozygous diploid, classical genetics PMID:34995738
- RAD1 (ssDNA endodeoxyribonuclease): null, homozygous diploid, classical genetics, 4 J/m2 PMID:37080389
- RFX2 (Rfx2p): null, homozygous diploid, classical genetics PMID:19252121
- RAD9 (chromatin-binding protein): null, homozygous diploid, classical genetics, 120 J/m2 PMID:38921373
- ARP1 (actin-related protein 1): null, homozygous diploid, classical genetics PMID:33363697

Phenotype: UV resistance: decreased
The level of resistance to ultraviolet radiation.
